GOBP_LONG_CHAIN_FATTY_ACID_BIOSYNTHETIC_PROCESS
Homo sapiens, MSigDB 2026.2.Hs, GO biological process

long-chain fatty acid biosynthetic process

Exact source: GO:0042759

Members (26):
ACOT7 ACSBG1 ACSBG2 ALOX12 ALOX12B ALOX15 ALOX15B ALOX5 ALOXE3 ASAH2 CYP1A1 CYP1A2 CYP2C8 CYP2C9 CYP2D6 CYP2E1 CYP3A4 ELOVL6 FADS1 GPX4 GSTM1 GSTM2 GSTM4 GSTP1 LTC4S
PTGS2
